Organism: Homo sapiens
Source: Enrichr library HuBMAP ASCTplusB augmented 2022
Set type: marker genes of a cell type
Resource: https://hubmapconsortium.github.io/ccf-asct-reporter/

Genes (102):
ERC1, TRIM44, PBRM1, CDKAL1, TCEANC2, CEP57, MRE11, LNPK, TIMM10B, NFX1, RNF34, ZFPM2, POU2F1, ZNF250, LIX1L, KDM4C, RUNDC1, EXOSC3, DCAF10, FBXO22, SMYD1, WDR12, ARL10, BTBD7, IPO9,
ZNF347, SENP5, DDX52, VEZT, ATP6V0A2, TMEM168, MTMR12, ZNF627, ABI2, TFDP2, OTULIN, SANBR, MRRF, NME6, NSD2, HOOK3, RBMS2, LRRFIP1, LIG3, TJP1, CFAP418, NEK1, TMEM192, KIF1B, THUMPD1,
NR2C2, TEX10, RCN2, KRABD5, KCNH2, FOXJ3, FER, TBCCD1, PTCD2, ANAPC1, DDX18, SUPT7L, ZNF480, POFUT4, UBXN2A, TTI1, GJC1, TTC19, FOCAD, PAXIP1, CACUL1, RSPH3, NSUN4, SLC30A4, RBFOX2,
HCN4, ZNF639, RGS12, ICE1, SSH2, RNF216, HDIP1, NAPG, UNC45B, CLCC1, KCTD18, TMEM106B, ZNF496, KANSL3, GPALPP1, RAD1, ZNF426, TGFBRAP1, FARP2, ENTPD4, UTP6, RSBN1L, DSTYK, SUDS3, LPIN1,
UIMC1, DHX36

Gene set: Cardiac Pacemaker Cell Of Sinoatrial node - Heart
